Organism: Mus musculus
Source: Gene Ontology annotations
Aspect: cellular component
Evidence codes: IBA biological aspect of ancestor; IDA direct assay

Genes annotated directly (7):
- Casp1 (caspase 1): part of, IDA PMID:21874021; IBA
- Naip1 (NLR family, apoptosis inhibitory protein 1): part of, IBA
- Naip2 (NLR family, apoptosis inhibitory protein 2): part of, IDA PMID:21874021; IBA
- Naip5 (NLR family, apoptosis inhibitory protein 5): part of, IDA PMID:21874021; IDA PMID:29182158; IBA
- Naip6 (NLR family, apoptosis inhibitory protein 6): part of, IDA PMID:21874021; IBA
- Naip7 (NLR family, apoptosis inhibitory protein 7): part of, IBA
- Nlrc4 (NLR family, CARD domain containing 4): part of, IDA PMID:21874021; IDA PMID:22885697

GO term: IPAF inflammasome complex
An inflammasome complex that consists of three components, IPAF, NAIP and caspase-1, and includes among its functions the sensing of flagellin derived from Legionella pneumophila, Salmonella typhimurium, Pseudomonas aeruginosa and Shigella flexneri.
Identifier: GO:0072557
Parent terms: is a canonical inflammasome complex
